chemical synaptic transmission
Drosophila melanogaster, Gene Ontology annotations

The vesicular release of classical neurotransmitter molecules from a presynapse, across a chemical synapse, the subsequent activation of neurotransmitter receptors at the postsynapse of a target cell (neuron, muscle, or secretory cell) and the effects of this activation on the postsynaptic membrane potential and ionic composition of the postsynaptic cytosol. This process encompasses both spontaneous and evoked release of neurotransmitter and all parts of synaptic vesicle exocytosis. Evoked transmission starts with the arrival of an action potential at the presynapse.

Identifier: GO:0007268
Parent terms: is a anterograde trans-synaptic signaling
Child terms with annotated genes: synaptic transmission, dopaminergic (7); neurotransmitter secretion (74); neuron-neuron synaptic transmission (4); synaptic transmission, cholinergic (14); neuromuscular synaptic transmission (51); synaptic transmission, glutamatergic (23); synaptic transmission, GABAergic (7); synaptic transmission, glycinergic (3); chemical synaptic transmission, postsynaptic (22)
Aspect: biological process
Evidence codes: IBA biological aspect of ancestor; IDA direct assay; IEA electronic annotation; IMP mutant phenotype; NAS non-traceable author statement; TAS traceable author statement

Genes annotated directly (46):
- Abl (Abl tyrosine kinase): involved in, IMP PMID:10402193
- Ace (Acetylcholine esterase): involved in, IMP PMID:14507965
- Acsl (Acyl-CoA synthetase long-chain): involved in, IMP PMID:21307243
- AdoR (Adenosine receptor): involved in, IMP PMID:20371825
- alphaSnap (alpha Soluble NSF attachment protein): involved in, IMP PMID:15102912
- Atpalpha (Na pump alpha subunit): involved in, IDA PMID:15281071
- brp (bruchpilot): involved in, IMP PMID:18391075
- cac (cacophony): involved in, IDA PMID:14715960; IMP PMID:16820014; IBA
- CaMKII (Calcium/calmodulin-dependent protein kinase II): involved in, IMP PMID:10458610
- CDase (Ceramidase): involved in, IMP PMID:15356190
- Chc (Clathrin heavy chain): involved in, IMP PMID:18762582
- cpo (couch potato): involved in, IMP PMID:15687283
- Csas (CMP-sialic acid synthase): involved in, IMP PMID:23884937
- dlg1 (discs large 1): involved in, IMP PMID:10458610; IMP PMID:12451127; IEA; IBA
- dnc (dunce): involved in, IMP PMID:12040051; IMP PMID:14507965; IEA
- dtr (defective transmitter release): involved in, IMP PMID:12196539
- Eaat1 (Excitatory amino acid transporter 1): involved in, IMP PMID:20980602
- Ent2 (Equilibrative nucleoside transporter 2): involved in, IMP PMID:20371825
- Frq1 (Frequenin 1): involved in, IMP PMID:17970740; IEA
- Frq2 (Frequenin 2): involved in, IMP PMID:17970740; IEA
- Galphas (G protein alpha subunit s): involved in, IMP PMID:12843294
- GluRIIA (Glutamate receptor IIA): involved in, IMP PMID:12417665; IDA PMID:20554858
- GluRIIC (Glutamate receptor IIC): involved in, IMP PMID:14960613
- gsb (gooseberry): involved in, IDA PMID:20554858
- Hip14 (Huntingtin-interacting protein 14): involved in, IMP PMID:18032660; IMP PMID:18158335
- Ipp (Inositol polyphosphate 1-phosphatase): involved in, IMP PMID:9655509
- lap (like-AP180): involved in, IMP PMID:12451127
- nAChRalpha7 (nicotinic Acetylcholine Receptor alpha7): involved in, IMP PMID:16494528; IMP PMID:6699687; IEA
- Nmdar1 (NMDA receptor 1): involved in, IMP PMID:15823532; IBA
- Nrx-1 (Neurexin 1): involved in, IDA PMID:17785181
- ort (ora transientless): involved in, IMP PMID:12196539
- Pgk (Phosphoglycerate kinase): involved in, IDA PMID:15140922
- pum (pumilio): involved in, IMP PMID:12136020
- Rop (Ras opposite): involved in, TAS PMID:12667755; IDA PMID:7917291
- rut (rutabaga): involved in, IMP PMID:12040051; IMP PMID:12843294
- Sap47 (Synapse-associated protein 47kD): involved in, NAS PMID:7494462
- sesB (stress-sensitive B): involved in, IDA PMID:15281071
- Shab (Shaker cognate b): involved in, IMP PMID:11287463
- Shal (Shaker cognate l): involved in, IMP PMID:21264215
- shi (shibire): involved in, IMP PMID:26341658
- sky (skywalker): involved in, IMP PMID:25422373
- Srpk79D (Serine-arginine protein kinase at 79D): involved in, IMP PMID:19771148
- stmA (stambha A): involved in, IMP PMID:16510714
- stnB (stoned B): involved in, IMP PMID:14504226
- Syt1 (Synaptotagmin 1): involved in, IDA PMID:21307261
- unc-13 (unc-13): involved in, IMP PMID:10526334; IEA

Genes annotated directly: involved in, IBA (19):
5-HT1A 5-HT1B 5-HT2A 5-HT2B 5-HT7 CG13531 Dop1R1 mAChR-A mAChR-B Nlg1 Nlg2 Nlg3 Nlg4 Oamb Sec8 Sytbeta VAChT X11L X11Lbeta

Genes annotated directly: involved in, IEA (8):
Cep89, CG1909, comt, nAChRalpha5, nAChRalpha6, nAChRbeta1, nAChRbeta3, Nsf2

Shown not to apply (1):
- Fmr1 (Fragile X messenger ribonucleoprotein 1): involved in, IMP PMID:12086643

Further genes annotated to more specific terms (140):
- Upf2 (Upf2)
- Sec6 (Secretory 6)
- Ir25a (Ionotropic receptor 25a)
- Rim (Rab3 interacting molecule)
- Scamp (scamp)
- Dys (Dystrophin)
- cdm (cadmus)
- cpx (complexin)
- Mctp (Multiple C2 domain and transmembrane region protein)
- GluClalpha (Glutamate-gated chloride channel subunit alpha)
- Snap29 (Synaptosomal-associated protein 29kDa)
- Esyt2 (Extended synaptotagmin-like protein 2)
- DopEcR (Dopamine/Ecdysteroid receptor)
- Rab3-GAP (Rab3 GTPase activating protein)
- Rab3GAP1 (RAB3 GTPase activating protein subunit 1)
- Dop1R2 (Dopamine 1-like receptor 2)
- Sec5 (Secretory 5)
- tkv (thickveins)
- Arf6 (ADP ribosylation factor 6)
- Rep (Rab escort protein)
- nAChRalpha3 (nicotinic Acetylcholine Receptor alpha3)
- Vap33 (VAMP-associated protein 33kDa)
- Letm1 (Leucine zipper and EF-hand containing transmembrane protein 1)
- gbb (glass bottom boat)
- nAChRalpha2 (nicotinic Acetylcholine Receptor alpha2)
- unc-13-4A (unc-13-4A)
- Syx16 (Syntaxin 16)
- NtR (NtR)
- Cadps (Calcium-dependent secretion activator)
- gammaSnap2 (gamma Soluble NSF attachment protein 2)
- Syx18 (Syntaxin 18)
- CG5541 (uncharacterized protein)
- Snapin (SNAP associated protein)
- ric8a (ric8a)
- cv-c (crossveinless c)
- Cdc42 (Cell division cycle 42)
- apt (apontic)
- ChAT (Choline acetyltransferase)
- Neto (Neuropilin and tolloid-like)
- pHCl-1 (pH-sensitive chloride channel 1)
- Manf (Mesencephalic astrocyte-derived neurotrophic factor)
- CanB (Calcineurin B)
- svp (seven up)
- VGlut (Vesicular glutamate transporter)
- rogdi (rogdi)
- beta-Spec (beta Spectrin)
- KaiR1D (Kainate-type ionotropic glutamate receptor subunit 1D)
- SERCA (Sarco/endoplasmic reticulum Ca(2+)-ATPase)
- CG6927 (uncharacterized protein)
- nAChRalpha4 (nicotinic Acetylcholine Receptor alpha4)
- Grik (grik)
- HisCl1 (Histamine-gated chloride channel subunit 1)
- Gdi (GDP dissociation inhibitor)
- Ekar (Eye-enriched kainate receptor)
- be (ben)
- Smn (survival motor neuron)
- GluRIB (Glutamate receptor IB)
- Rab3 (Rab3)
- Syt7 (Synaptotagmin 7)
- Ten-m (Tenascin major)
- wit (wishful thinking)
- Nmdar2 (NMDA receptor 2)
- Dop2R (Dopamine 2-like receptor)
- Rbp (RIM-binding protein)
- ple (pale)
- gammaSnap1 (gamma Soluble NSF attachment protein 1)
- Fife (fife)
- Blos1 (Biogenesis of lysosome-related organelles complex 1, subunit 1)
- Tbce (Tubulin-binding cofactor E)
- Snap24 (Synaptosomal-associated protein 24kDa)
- HDAC6 (Histone deacetylase 6)
- CG8916 (uncharacterized protein)
- mth (methuselah)
- Arl2 (ADP ribosylation factor-like 2)
- Slob (Slowpoke binding protein)
- veli (veli)
- RIC-3 (RIC3 acetylcholine receptor chaperone)
- wrd (well-rounded)
- DCAF12 (DDB1 and CUL4 associated factor 12)
- Syn (Synapsin)
- Ir21a (Ionotropic receptor 21a)
- stac (staccato)
- Sytalpha (Synaptotagmin alpha)
- Ir8a (Ionotropic receptor 8a)
- Syt4 (Synaptotagmin 4)
- Syngr (Synaptogyrin)
- nonC (no-on-and-no-off transient C)
- nej (nejire)
- CASK (CASK)
- twf (twinfilin)
- CG11155 (uncharacterized protein)
- GluRIIB (Glutamate receptor IIB)
- Snap25 (Synaptosomal-associated protein 25kDa)
- Exo70 (Exocyst 70)
- Arf1 (ADP ribosylation factor 1)
- Rph (Rabphilin)
- Exo84 (Exocyst 84)
- CanB2 (Calcineurin B2)
- GluRIID (Glutamate receptor IID)
- alpha-Spec (alpha Spectrin)
- Csp (Cysteine string protein)
- GluRIIE (Glutamate receptor IIE)
- Pink1 (PTEN-induced putative kinase 1)
- nAChRalpha1 (nicotinic Acetylcholine Receptor alpha1)
- Ir76b (Ionotropic receptor 76b)
- alka (alkaliphile)
- Arl1 (ADP ribosylation factor-like 1)
- nwk (nervous wreck)
- Syx1A (Syntaxin 1A)
- Arl8 (ADP ribosylation factor-like 8)
- nAChRbeta2 (nicotinic Acetylcholine Receptor beta2)
- DCTN1-p150 (Dynactin 1, p150 subunit)
- Smu1 (Smu1 spliceosomal factor)
- Rab3-GEF (Rab3 GDP-GTP exchange factor)
- Smg6 (Smg6)
- Ten-a (Tenascin accessory)
- Ir64a (Ionotropic receptor 64a)
- fusl (fuseless)
- RhoGAP92B (Rho GTPase activating protein at 92B)
- GluRIA (Glutamate receptor IA)
- Rdl (Resistant to dieldrin)
- Syb (Synaptobrevin)
- Sec10 (Secretory 10)
- nSyb (neuronal Synaptobrevin)
- mfr (misfire)
- Vps45 (Vacuolar protein sorting 45)
- Pka-R1 (Protein kinase, cAMP-dependent, regulatory subunit type 1)
- Grd (Glycine receptor)
- pHCl-2 (pH-sensitive chloride channel 2)
- stj (straightjacket)
- clumsy (clumsy)
- Ir75d (Ionotropic receptor 75d)
- beag (beag)
- SecCl (Secretory chloride channel)
- Hsc70-4 (Heat shock protein 70 cognate 4)
- Lcch3 (Ligand-gated chloride channel homolog 3)
- Ir93a (Ionotropic receptor 93a)
- DAT (Dopamine transporter)
- Fsn (F-box synaptic protein)
- VGAT (Vesicular GABA Transporter)
